# gametogenesis variant WBPhenotype:0000774

Organism: Caenorhabditis elegans
Source: WormEnrichr library RNAi Phenotypes WormBase 2018
Set type: genes associated with a phenotype

Genes (12):
- pro-1 (Pre-rRNA-processing protein pro-1)
- puf-6 (Pumilio domain-containing protein 6)
- ima-3 (Importin subunit alpha-3)
- puf-5 (Pumilio domain-containing protein 5)
- drh-3 (Helicase ATP-binding domain-containing protein)
- ben-1 (Tubulin beta chain)
- puf-7 (Pumilio domain-containing protein 7)
- tbb-2 (Tubulin beta-2 chain)
- tbb-1 (Tubulin beta chain)
- rnr-2 (Ribonucleoside-diphosphate reductase small chain)
- cyb-3 (G2/mitotic-specific cyclin-B3)
- spk-1 (Serine/threonine-protein kinase spk-1)
